histone reader activity
Caenorhabditis elegans, Gene Ontology annotations

A chromatin adaptor activity that brings together a protein and a specific form of histone, either modified by a post-translational modification, or the unmodified form. Histone readers have roles in many processes, including in centromere function or in modulating the accessibility of cis-regulatory regions to the transcription machinery.

Identifier: GO:0140566
Synonyms: histone reader
Parent terms: is a chromatin-protein adaptor activity
Child terms with annotated genes: histone H3 reader activity (9); histone H4 reader activity (3); histone H1 reader activity (1)
Aspect: molecular function
Evidence codes: IBA biological aspect of ancestor

Genes annotated directly: enables, IBA (11):
- bet-1 (Bromodomain-containing protein bet-1)
- bet-2 (Bromo domain-containing protein)
- F13C5.2 (Bromo domain-containing protein)
- lin-49 (Protein lin-49)
- phf-14 (PHD-type domain-containing protein)
- phf-15 (PHD-type domain-containing protein)
- R09A8.1 (Protein kinase domain-containing protein;TPX2 domain-containing protein)
- R09A8.2 (Dentin sialophosphoprotein-like)
- swsn-9 (Bromo domain-containing protein)
- wdr-5.1 (WD repeat-containing protein wdr-5.1)
- zfp-1 (Zinc finger protein zfp-1)

Further genes annotated to more specific terms (12):
bra-2, his-24, lsy-13, tdrd-3, uad-2, cec-4, hpl-1, hpl-2, Y43H11AL.1, hsr-9, bra-1, ing-3
